Disease: spermatogenic failure 74
Species: Homo sapiens
Database: Alliance of Genome Resources disease annotations
Description: A spermatogenic failure characterized by nonobstructive azoospermia due to complete meiotic arrest at the spermatocyte zygotene or pachytene stage that has material basis in homozygous mutation in the MSH5 gene on chromosome 6p21.33.
Identifier: DOID:0070573
Synonyms: SPGF74
Parent terms: is a autosomal recessive disease; is a spermatogenic failure
Evidence codes: IAGP association of genotype and phenotype

Associated genes (1):
- MSH5 (mutS homolog 5): implicated, IAGP
